Gene list: KNS-60
Species: Homo sapiens
Database: Enrichr library DepMap CRISPR GeneDependency CellLines 2023
Set type: genes whose CRISPR knockout reduces the fitness of a cancer cell line
Resource: https://depmap.org/

Genes (281):
HNRNPA1L2, TM7SF2, VCL, RGPD4, KMT2E, MARCHF5, INTS13, UBIAD1, RNF40, VPS54, UFC1, TLN1, PTK2, CDS2, KDM8, STXBP3, ARPC2, TOR2A, TLCD1, SMIM7, NONO, ARHGAP9, SULT1A1, LMNA, HSBP1,
C1QTNF1, PNISR, COG2, PRODH2, GPX8, VPS29, ARID2, DIDO1, LSM12, RNF31, ATP5MC1, GOLGA6L6, ATP23, RICTOR, HEXIM1, RHPN1, DPY30, PIGH, PDCD6IP, MRPL58, GIMAP1, KIF14, MCMBP, TTYH2, CIAO2A,
ZNRD2, NFRKB, PAXIP1, JPH4, GAL3ST1, YPEL3, OR5L2, EFR3A, SRRM2, FBLIM1, RANBP1, RRP36, HID1, ARHGAP11A, PRDM10, ZNF513, TMEM165, NFKBIE, ALG8, DNLZ, USP18, MEN1, NCDN, EMC1, PFDN4,
CCL1, HSD11B1L, ATF7, ASH2L, MEAF6, FERMT3, CORO6, ALG5, ORC3, FNDC8, CHUK, VTI1B, FRS2, MRE11, CHMP1A, KIF21B, H3-4, ILK, UNC45A, MED7, DICER1, TAF6L, SUPT3H, GABPB2, STT3A,
PARL, UNC50, KMT2D, KCTD10, PRAMEF18, AIFM1, UBA5, EAF1, DNM1, MYO9A, KIFC1, KIF15, OVGP1, DMRTB1, POLR1G, VPS4A, FAM89B, RPRD1B, RBM10, TMEM82, SACS, ACSL3, TRIM9, SCNM1, BRAT1,
RSAD1, IKBKB, STARD7, ASCC3, ENPP7, NUP58, EXTL3, ITGB5, SPTAN1, CASC3, VEZF1, UTP14A, BBLN, CTDNEP1, ZBTB7A, LLPH, RELA, CDC25A, UFM1, DPM2, PIGY, KRTCAP2, RMI2, RNF41, PDCD5,
TPRKB, TIGD3, VOPP1, CSDE1, KIFBP, UGP2, EXTL2, RASGRP2, CKS2, ITGAV, CENPP, KIF1B, H3-3B, INHBE, BRCA1, GGCX, NACA2, SLC35B2, SPAG5, CACUL1, CEPT1, GET1, ASNS, MYBPHL, INPP5A,
LGALS9B, PIK3R4, AXL, RTRAF, BRD2, MZT2B, TWF1, WDR73, PRKCSH, PTPN1, KLF16, TXNDC9, RER1, RNF123, C19orf25, ZC3HC1, MED19, SMG8, KATNB1, ALX3, LENG1, RAB6A, NFE2L3, EHMT2, ICE2,
GMNN, BTAF1, MAP1LC3B, UBE2S, EIF3K, POT1, MSL1, UBE2V1, C9orf78, SCG5, CPAMD8, KDSR, RASL10A, TRAF2, FAAH, TSEN34, JUN, NUDT17, TBC1D10B, GATAD2A, ASPM, MMGT1, UFL1, RILPL2, RPL41,
FGFR1, SCAF1, HNRNPD, PKN2, TENT4A, DEFB129, UQCR11, PRKRIP1, LENG8, KIF2C, PDCL3, ATP6V0A2, NASP, DNAJA1, RPP25L, SLC6A8, TOM1, SSBP3, PTTG1, TCERG1, NDUFA13, KMT2B, STK11, KIF18B, B3GALT6,
FIS1, PLEKHM1, ALG6, TBC1D28, YPEL1, EXT1, CIT, ATP13A1, H4C4, TEX101, SHOC2, KRTAP9-6, VKORC1L1, TRIO, PDCD6, CSH2, SLC13A2, GET4, RGP1, PTDSS1, ZNF236, TNRC18, CDK6, ARMC5, TACC3,
LMNB1, SLC4A1AP, POLR3D, LGALS9, COG6, FERMT2
